INTS4
Homo sapiens, Enrichr library BioPlex 2017

Set type: proteins that physically interact with the named protein or belong to its complex
Resource: http://bioplex.hms.harvard.edu/

Genes (20):
- PCDHA12 (protocadherin alpha 12)
- CD70 (CD70 molecule)
- FAF2 (Fas associated factor family member 2)
- GORASP1 (golgi reassembly stacking protein 1)
- PDCD1 (programmed cell death 1)
- SIGLEC5 (sialic acid binding Ig like lectin 5)
- VSIG4 (V-set and immunoglobulin domain containing 4)
- AP2A1 (adaptor related protein complex 2 subunit alpha 1)
- PMEL (premelanosome protein)
- VSIG1 (V-set and immunoglobulin domain containing 1)
- HLA-B (major histocompatibility complex, class I, B)
- LOC554223
- CD79B (CD79b molecule)
- BMP2K (BMP2 inducible kinase)
- TGOLN2 (trans-golgi network protein 2)
- SIGLECL1 (SIGLEC family like 1)
- AP2A2 (adaptor related protein complex 2 subunit alpha 2)
- ADAM32 (ADAM metallopeptidase domain 32)
- INTS4P2 (integrator complex subunit 4 pseudogene 2)
- CLEC2D (C-type lectin domain family 2 member D)
